Organism: Gallus gallus
Source: miEAA, miRBase Seed family mature

microRNAs (1):
gga-miR-7473-3p

microRNA set: CUUAGGC
